Disease: TRPM1-related retinopathy
Species: Homo sapiens
Database: GenCC gene-disease validity submissions
Identifier: MONDO:0800402

Genes (1):
- TRPM1 (transient receptor potential cation channel subfamily M member 1): definitive (autosomal recessive, ClinGen) PMID:18660533 PMID:19861548
